protein-ribulosamine 3-kinase activity
Aspergillus nidulans FGSC A4, Gene Ontology annotations

Catalysis of the reaction: ATP + a [protein]-N6-D-ribulosyl-L-lysine = ADP + a [protein]-N6-(3-O-phospho-D-ribulosyl)-L-lysine.

Identifier: GO:0102193
Parent terms: is a phosphotransferase activity, alcohol group as acceptor; is a catalytic activity, acting on a protein
Aspect: molecular function
Evidence codes: IEA electronic annotation

Genes annotated directly (1):
- ANIA_10646 (putative fructosamine-3-kinase): enables, IEA
